Organism: Canis lupus familiaris
Source: Gene Ontology annotations
Aspect: biological process
Evidence codes: IEA electronic annotation

Genes annotated directly (1):
- AIF1 (allograft inflammatory factor 1): involved in, IEA

Further genes annotated to more specific terms (4):
- SPIRE2 (spire type actin nucleation factor 2)
- FMN2 (formin 2)
- SPIRE1 (spire type actin nucleation factor 1)
- FMN1 (formin 1)

GO term: parallel actin filament bundle assembly
Assembly of actin filament bundles in which the filaments are tightly packed (approximately 10-20 nm apart) and oriented with the same polarity.
Identifier: GO:0030046
Parent terms: is a actin filament bundle assembly
Child terms with annotated genes: formin-nucleated actin cable assembly (4)
